Organism: Homo sapiens
Source: Harmonizome dataset DISEASES Text-mining Gene-Disease Association Evidence Scores
Set type: disease
Association: gene-disease associations from automated text-mining of biomedical literature
Measurement: association by text-mining

Genes (92):
- COL1A1 (collagen type I alpha 1 chain)
- PDGFB (platelet derived growth factor subunit B)
- CD34 (CD34 molecule)
- FOXO4 (forkhead box O4)
- PDGFRB (platelet derived growth factor receptor beta)
- KATNIP (katanin interacting protein)
- STARD9 (StAR related lipid transfer domain containing 9)
- ACAP2 (ArfGAP with coiled-coil, ankyrin repeat and PH domains 2)
- CREB3L2 (cAMP responsive element binding protein 3 like 2)
- CTTNBP2NL (CTTNBP2 N-terminal like)
- MMP11 (matrix metallopeptidase 11)
- PDGFRA (platelet derived growth factor receptor alpha)
- SAFB2 (scaffold attachment factor B2)
- APOD (apolipoprotein D)
- CALD1 (caldesmon 1)
- NAA11 (N-alpha-acetyltransferase 11, NatA catalytic subunit)
- CD68 (CD68 molecule)
- NPM3 (nucleophosmin/nucleoplasmin 3)
- LYZ (lysozyme)
- NAB2 (NGFI-A binding protein 2)
- MEOX1 (mesenchyme homeobox 1)
- CTAG1A (cancer/testis antigen 1A)
- CTAG1B (cancer/testis antigen 1B)
- EWSR1 (EWS RNA binding protein 1)
- TLE1 (TLE family member 1, transcriptional corepressor)
- TP53 (tumor protein p53)
- CARD10 (caspase recruitment domain family member 10)
- HAVCR1 (hepatitis A virus cellular receptor 1)
- NES (nestin)
- KCNIP4 (potassium voltage-gated channel interacting protein 4)
- USP6 (ubiquitin specific peptidase 6)
- F8 (coagulation factor VIII)
- PDSS1 (decaprenyl diphosphate synthase subunit 1)
- IGKV1D-42 (immunoglobulin kappa variable 1D-42 (non-functional))
- CTHRC1 (collagen triple helix repeat containing 1)
- SS18 (SS18 subunit of BAF chromatin remodeling complex)
- CLEC2A (C-type lectin domain family 2 member A)
- S100A6 (S100 calcium binding protein A6)
- MLANA (melan-A)
- YWHAH (tyrosine 3-monooxygenase/tryptophan 5-monooxygenase activation protein eta)
- TNFAIP6 (TNF alpha induced protein 6)
- TPM4 (tropomyosin 4)
- CHRNB2 (cholinergic receptor nicotinic beta 2 subunit)
- CD163 (CD163 molecule)
- MIB1 (MIB E3 ubiquitin protein ligase 1)
- SCYL1 (SCY1 like pseudokinase 1)
- FLI1 (Fli-1 proto-oncogene, ETS transcription factor)
- FUS (FUS DNA/RNA binding protein)
- FIP1L1 (factor interacting with PAPOLA and CPSF1)
- TFE3 (transcription factor binding to IGHM enhancer 3)
- ARG2 (arginase 2)
- ZFYVE9 (zinc finger FYVE-type containing 9)
- OGA (O-GlcNAcase)
- B3GAT1 (beta-1,3-glucuronyltransferase 1)
- DES (desmin)
- PRKCA (protein kinase C alpha)
- ASPSCR1 (ASPSCR1 tether for SLC2A4, UBX domain containing)
- TGFBR3 (transforming growth factor beta receptor 3)
- FOXN1 (forkhead box N1)
- ENO2 (enolase 2)
- PLA2R1 (phospholipase A2 receptor 1)
- NR4A3 (nuclear receptor subfamily 4 group A member 3)
- OMD (osteomodulin)
- ACRV1 (acrosomal vesicle protein 1)
- CHMP2A (charged multivesicular body protein 2A)
- ADAR (adenosine deaminase RNA specific)
- IGFBP7 (insulin like growth factor binding protein 7)
- TYR (tyrosinase)
- PTK2B (protein tyrosine kinase 2 beta)
- DCD (dermcidin)
- FGF9 (fibroblast growth factor 9)
- JAZF1 (JAZF zinc finger 1)
- CDH11 (cadherin 11)
- GRIA2 (glutamate ionotropic receptor AMPA type subunit 2)
- PIDD1 (p53-induced death domain protein 1)
- SUZ12 (SUZ12 polycomb repressive complex 2 subunit)
- HMGA2 (high mobility group AT-hook 2)
- MTOR (mechanistic target of rapamycin kinase)
- S100B (S100 calcium binding protein B)
- S100A9 (S100 calcium binding protein A9)
- STAT6 (signal transducer and activator of transcription 6)
- SSX1 (SSX family member 1)
- NGFR (nerve growth factor receptor)
- KCNJ10 (potassium inwardly rectifying channel subfamily J member 10)
- NDUFAB1 (NADH:ubiquinone oxidoreductase subunit AB1)
- ZKSCAN7 (zinc finger with KRAB and SCAN domains 7)
- TNC (tenascin C)
- FCER1A (Fc epsilon receptor Ia)
- MKI67 (marker of proliferation Ki-67)
- ALK (ALK receptor tyrosine kinase)
- TGFBR2 (transforming growth factor beta receptor 2)
- KRT10 (keratin 10)

Gene set: dermatofibrosarcoma protuberans
A fibrosarcoma that is located_in the dermis laryer of the skin and that begins as a hard nodule and grows slowly. (Human Disease Ontology, DOID_3507)
